Signature: Lymphoma_Edick05_33genes
Species: Homo sapiens
Database: GeneSigDB
Description: Supplementary Table 1. Probe Sets Selected by WRRAS. 33 of the 6293 Probe Sets Passing the Data Filter for Which Expression Levels were Significantly (p 0.005) Associated with Time to Brain Tumor a- symbolizes lower and + symbolizes higher mean expression in brain tumor patients relative to mean expression in non-brain tumor patients.
b- based on 1 000 permutations.

Tissue: Lymphoma
Study organism: Human
Platform: affy_HG-U95Av2
Source paper: PMID 15543619, SuppTable11

Genes (31):
ANKLE2, ARC, ARHGEF17, ARL4C, CLSTN1, CRADD, DDB1, DICER1, FAM91A1, FGFR1, FNTA, HDLBP, HERC2P9, HNRNPL, IL9R, KIAA0513, KPNB1, MTA1, NFIC, NR2C1, POLB, SH3BP1, SMARCA4, SMARCB1, STAT4,
STK39, TBXA2R, TP53, UBR5, UPF2, ZFC3H1
